# cysteine-type peptidase activity

Organism: Candida dubliniensis CD36
Source: Gene Ontology annotations
Aspect: molecular function
Evidence codes: IEA electronic annotation

Catalysis of the hydrolysis of peptide bonds in a polypeptide chain by a mechanism in which the sulfhydryl group of a cysteine residue at the active center acts as a nucleophile.

Genes annotated directly (1):
- ULP1 (Ulp1p): enables, IEA

Further genes annotated to more specific terms (7):
CD36_22750, CD36_73520, MCA1, RIM13, CD36_01900, YUH2, LAP3

Identifier: GO:0008234
Parent terms: is a peptidase activity
Child terms with annotated genes: cysteine-type endopeptidase activity (2); cysteine-type deubiquitinase activity (4); cysteine-type exopeptidase activity (1)
